GO term: cellular response to hypoxia
Species: Rattus norvegicus
Database: Gene Ontology annotations
Description: Any process that results in a change in state or activity of a cell (in terms of movement, secretion, enzyme production, gene expression, etc.) as a result of a stimulus indicating lowered oxygen tension. Hypoxia, defined as a decline in O2 levels below normoxic levels of 20.8 - 20.95%, results in metabolic adaptation at both the cellular and organismal level.
Identifier: GO:0071456
Synonyms: cellular response to hypoxic stress; cellular response to lowered oxygen tension
Parent terms: is a response to hypoxia; is a cellular response to stress; is a cellular response to decreased oxygen levels
Child terms with annotated genes: hypoxia-inducible factor-1alpha signaling pathway (5); intrinsic apoptotic signaling pathway in response to hypoxia (3)
Aspect: biological process
Evidence codes: IBA biological aspect of ancestor; IDA direct assay; IEA electronic annotation; IEP expression pattern; IMP mutant phenotype; ISO sequence orthology; ISS sequence or structural similarity

Genes annotated directly (152):
- Fndc1: acts upstream of or within, IMP PMID:19723622
- Hsp90aa1: involved in, IEP PMID:38909785
- Fgfr2 (fibroblast growth factor receptor 2): involved in, IEP PMID:31093967
- Irak1: involved in, IEP PMID:15793310
- Map3k7: involved in, IEP PMID:32734729
- Nog: involved in, IEP PMID:25740156
- Aifm1: involved in, IEP PMID:14526224
- Mir210: involved in, IEP PMID:33234216
- Cybb: involved in, IEP PMID:21302291
- Brip1: involved in, IEP PMID:12511571
- Notch1: involved in, ISS; IEA; ISO
- Nfe2l2: involved in, IEP PMID:23904790; IEA; ISO
- Flt1: involved in, IEP PMID:11981751
- Akt1: involved in, IDA PMID:20515660
- Casr: involved in, IEP PMID:21073657
- Mir20a: involved in, IEP (occurs in ventricular cardiac muscle cell; occurs in heart left ventricle; occurs in neonate stage) PMID:22182733; ISO
- Ankrd1: involved in, IEP PMID:19299913
- Mpl: involved in, IEP PMID:15642952
- Stub1: involved in, IDA (part of response to ischemia; occurs in cerebral cortex neuron) PMID:19953350
- Mir222: involved in, IEP PMID:28854428
- Ca3 (carbonic anhydrase 3): involved in, IEP PMID:29559661
- Mir107: involved in, IEP PMID:26294080
- Fas: involved in, IEP PMID:12031707
- Cflar: involved in, IEP PMID:12031707
- Eln: involved in, IEP PMID:16055482
- Ero1a (endoplasmic reticulum oxidoreductase 1 alpha): involved in, IEP PMID:12752442
- Dll4: involved in, IEP PMID:30653356
- Mir223: involved in, IEP PMID:29608885
- Epas1 (endothelial PAS domain protein 1): involved in, IEP PMID:12099714; ISS; IBA; ISO
- Ptn (pleiotrophin): involved in, IEP PMID:16226713; IEP PMID:17925408
- Plau: involved in, IEP PMID:19490965
- Hnf4a: involved in, IEP PMID:24177414
- Cox4i2: involved in, IEP PMID:23303788
- Mir143: involved in, IEP PMID:28887629
- Jund: involved in, IEP PMID:8593588; IEA
- Ptgis (prostaglandin I2 synthase): involved in, IMP PMID:19344900; ISS; ISO
- Kcnk3: involved in, IMP PMID:12215606
- Stc2: involved in, IEP PMID:15485913
- Park7: involved in, IEP PMID:29069575
- Hif1a (hypoxia inducible factor 1 subunit alpha): acts upstream of or within, ISO | involved in, IMP PMID:18248612; IEP PMID:19220706; ISS; IBA; 1 more
- Bdkrb2: involved in, IEP PMID:19565561
- Slc1a1: acts upstream of or within, IDA PMID:11288147
- Fos: involved in, IEP PMID:8593588
- Ccna2: involved in, IEP PMID:25289051
- Dnmt3a: involved in, IEP PMID:24282625
- Trpc1: involved in, IEP PMID:19889962
- Robo1: involved in, IEP PMID:23994690
- Bcl2: acts upstream of or within, ISO | involved in, IEP PMID:20669351; IEA
- Cdkn1b: involved in, IEP PMID:28854428
- Pparg: involved in, IDA (occurs in right ventricle myocardium) PMID:29695452
- Cacnb3: involved in, IEP PMID:23421680
- Nol3: involved in, IDA PMID:22082675
- Slc8a3: involved in, ISS; IEA; ISO
- Cbl: involved in, IEP PMID:24229686
- Ccn1: involved in, IEP PMID:30371213
- Slc2a4: involved in, IDA PMID:20868366
- Atp7a: involved in, IEP PMID:21346155
- Mfn1 (mitofusin 1): involved in, IEP PMID:23658809; IEP PMID:27833818
- Adrb2: involved in, IDA PMID:19098126
- Src (SRC proto-oncogene, non-receptor tyrosine kinase): involved in, IEP PMID:20380727
- Ucn3: involved in, IEP PMID:14519439
- Prkaa1: involved in, IEP PMID:17720864
- Ireb2: involved in, IDA PMID:16135072; IEP PMID:22159112
- Kcnd2: involved in, IDA PMID:25352783
- Ptprd (protein tyrosine phosphatase, receptor type, D): involved in, IEP PMID:35848503
- Asl (argininosuccinate lyase): involved in, IEP PMID:11097477
- Slc11a2: involved in, IEP PMID:21325818
- Mir106b: involved in, IMP (occurs in cardiac muscle cell) PMID:22613985
- Mir147: involved in, IEP PMID:29130945
- Eno1: involved in, IDA (occurs in cardiac myoblast) PMID:15459207
- Dnm1l: involved in, IEP PMID:23658809
- Slc9a1 (solute carrier family 9 member A1): involved in, IDA PMID:20868366
- Bcl2l1: involved in, IEP PMID:20669351
- Nampt: involved in, IEP PMID:28528966
- Slc8a1: involved in, IEP PMID:17394575
- Kcnk2: involved in, IEP PMID:24705172
- Sumo1: involved in, IEP PMID:17289031
- Trpc6: involved in, IEP PMID:19889962
- Fam162a: involved in, IBA; ISO
- Ccnd1: involved in, IEP PMID:22034224
- Meg3: involved in, IEP PMID:29130945
- Mif: involved in, IEP PMID:19462902
- Clca1: involved in, IEP PMID:18616988
- Gngt1: acts upstream of or within, IDA PMID:19723622
- Vldlr: involved in, IDA PMID:19233325
- Rnf146: involved in, IEP PMID:26218637
- Kcnn4: involved in, IEP PMID:26439051
- Kdm6a: involved in, IEP PMID:30887465
- Mir320a: involved in, IMP PMID:30181740
- Jun (Jun proto-oncogene, AP-1 transcription factor subunit): involved in, IEP PMID:8593588; IEA
- Gad2: involved in, IEP PMID:11259512
- Serpine1 (serpin family E member 1): involved in, IEP PMID:10590062
- Cbs: involved in, IDA PMID:20149843
- Mief1: involved in, IEP PMID:25911325
- Nono (non-POU domain containing, octamer-binding): involved in, IEP PMID:32424772
- Junb: involved in, IEP PMID:8593588; IEA
- Ddr2: involved in, IEP PMID:18664364
- Opa1: involved in, IEP PMID:27833818
- Ppp1r15a: involved in, IEP PMID:21525936
- Lcn2: involved in, IEP PMID:24916903
- Palld: involved in, IEP PMID:16481593
- Pcmt1: involved in, IEP PMID:23647599
- Vegfa: acts upstream of or within, ISO | involved in, ISO
- Slc29a1: involved in, IEP PMID:10646513
- Kcnmb1: involved in, IEP PMID:19461047
- Tp53: involved in, IEP PMID:17289031; IEA; ISO
- Inhba: involved in, IEP PMID:30765322
- Dicer1: involved in, IEP PMID:26294080
- Eif4ebp1: involved in, IDA PMID:10100614
- Pck1: involved in, IEP PMID:24177414
- Cysltr1: involved in, IEP PMID:17910051
- Ucn2: involved in, IEP PMID:14519439
- Cav1: involved in, IEP PMID:29069575
- Endog: involved in, IEP PMID:17379825
- Trem2: involved in, IMP (occurs in mature microglial cell) PMID:31900229
- Gad1: involved in, IEP PMID:11259512
- Slit2: involved in, IEP PMID:26764532
- Sox2: involved in, IEP PMID:29130945
- Ppargc1a: involved in, IEP PMID:22527940
- Edn1: involved in, IEP PMID:9551744
- Cysltr2: involved in, IEP PMID:17910051
- Atp5pb (ATP synthase peripheral stalk-membrane subunit b): involved in, IEP PMID:29300489
- Npm1: involved in, IEP PMID:21444791
- Drd1: involved in, IEP PMID:20969567
- S100b: involved in, IEP PMID:19910580
- Fxn (frataxin): involved in, IEP PMID:26071548
- Itpr2: involved in, IEP PMID:17285299; IEA
- Phb2: involved in, IEP PMID:25031298
- Mir140: involved in, IEP PMID:28922712; ISO
- Bnip3: acts upstream of or within, ISO | involved in, IEP PMID:17379825; IEA; ISO
- Icam1: involved in, IEP PMID:20631551
- Stc1: involved in, IEP PMID:15485913
- Scn2a: involved in, IDA PMID:28029095
- Ptpn1 (protein tyrosine phosphatase, non-receptor type 1): involved in, IEP PMID:18278556
- Itpr1: involved in, IEP PMID:17285299; IEA
- Egr1 (early growth response 1): involved in, IEP PMID:21220915
- Mfn2: involved in, IEP PMID:23658809; IEP PMID:28478070
- B3gat1 (beta-1,3-glucuronyltransferase 1): involved in, IEP PMID:21400481
- Mst1: involved in, IEP PMID:23647599
- AABR07054614.1: involved in, IEA
- Tert: involved in, IEP PMID:24376652; IEA; ISO
- E2f1: involved in, IEP PMID:19088195
- Mstn: involved in, IEP PMID:30765322
- Gnb1: acts upstream of or within, IDA PMID:19723622
- Il7: involved in, IEP PMID:19055876
- Timp3 (TIMP metallopeptidase inhibitor 3): involved in, IEP PMID:28854428
- Ccnb1: involved in, IEP PMID:12374461
- Myocd: involved in, IEP PMID:20621093
- Atf4: involved in, IEP PMID:20444431
- Mir214: acts upstream of or within, ISO | involved in, ISO
- Sirt4: involved in, IEP PMID:24029877
- Ak4: acts upstream of, ISS; ISO | involved in, ISO

Genes annotated directly: involved in, IEA; ISO (13):
Adam8, Ado, Angpt4, Coxfa4l2, Mdm2, Mt3, Nop53, Oprd1, P4hb, Pink1, Tbl2, Tgfb1, Tigar

Genes annotated directly: involved in, ISO (33):
- Ptgs2 (prostaglandin-endoperoxide synthase 2)
- Bad (BCL2-associated agonist of cell death)
- Hyou1 (hypoxia up-regulated 1)
- Sirt1 (sirtuin 1)
- Rora (RAR-related orphan receptor A)
- Rgcc (regulator of cell cycle)
- Fmn2 (formin 2)
- Lmna (lamin A/C)
- Nkx3-1 (NK3 homeobox 1)
- Mir448 (microRNA 448)
- Pgk1 (phosphoglycerate kinase 1)
- Pmaip1 (phorbol-12-myristate-13-acetate-induced protein 1)
- Mir146a (microRNA 146a)
- Bbc3 (Bcl-2 binding component 3)
- Mir17 (microRNA 17)
- Npepps (aminopeptidase puromycin sensitive)
- Twist1 (twist family bHLH transcription factor 1)
- Cited2 (Cbp/p300 interacting transactivator with ED-rich tail 2)
- Fabp1 (fatty acid binding protein 1)
- Myc (MYC proto-oncogene, bHLH transcription factor)
- Cpeb2 (cytoplasmic polyadenylation element binding protein 2)
- Rtn4 (reticulon 4)
- Mgarp (mitochondria-localized glutamic acid-rich protein)
- Sfrp1 (secreted frizzled-related protein 1)
- Terc (telomerase RNA component)
- Acaa2 (acetyl-CoA acyltransferase 2)
- Gata6 (GATA binding protein 6)
- Prl (prolactin)
- Mir106a (microRNA 106a)
- Mir34a (microRNA 34a)
- Pin1 (peptidylprolyl cis/trans isomerase, NIMA-interacting 1)
- Ndrg1 (N-myc downstream regulated 1)
- Mdm4 (MDM4 regulator of p53)

Genes annotated directly: acts upstream of or within, ISO (14):
Aqp3, Bnip3l, Cr1l, Higd1a, Mir199a2, Ndp, Ppard, Prkce, Pten, Sdhd, Slc1a2, Suv39h1, Suv39h2, Vasn

Genes annotated directly: involved in, ISS; ISO (8):
Hp1bp3, Mtor, Cpeb1, Ubqln1, Zfp36l1, Aqp1, Ngb, Sirt2

Genes annotated directly: involved in, IBA (4):
Egln3, Hif3a, Egln1, Egln2

Shown not to apply (1):
- Hif3a : involved in, ISO

Further genes annotated to more specific terms (3):
- Atf2 (activating transcription factor 2)
- Pdk1 (pyruvate dehydrogenase kinase 1)
- Pdk3 (pyruvate dehydrogenase kinase 3)
